# Macrophages M1

Organism: Homo sapiens
Source: xCell

Signature 1 from BLUEPRINT (10):
ABCD1, ACP2, ADAMDEC1, ARL8B, C1QA, CCL22, CD163, FDX1, HAMP, SCAMP2

Signature 2 from BLUEPRINT (9):
ABCD1, ACP2, ADAMDEC1, CCL22, CCL8, CD163, FDX1, HAMP, TREM2

Signature 3 from BLUEPRINT (106):
ARL8B, ADCK2, PDCL, ACP2, CCL22, TPP1, NECAP2, UTP3, CCDC47, ADO, PTPRA, WTAP, DNAJC13, MAPK13, ZMPSTE24, SDS, ATP6V0C, HAUS2, UQCR11, P2RX7, TFRC, HAMP, SLC25A24, HK3, BCAP31,
MRS2, PTGIR, LAIR1, CCL19, NRBP1, CCL8, ELOC, ATP6V1E1, FDX1, ATP6V1F, ADRA2B, CIAO1, NARS1, MS4A4A, ABTB2, CD63, USP14, TMX1, ITGAE, ARHGEF11, OGFR, DOT1L, CD48, BCKDK, COX5B,
STX4, FCER1G, MMP19, ABI1, NDUFS2, ABCD1, ITGB1BP1, MRPL40, SCAMP2, BLVRA, CMKLR1, TREM2, C1QA, SLC31A1, EXOC5, FKBP15, TRIP4, SLC66A1, TFEC, SNX3, OTUD4, CORO7, IL10, HDHD5, CLCN7,
ZC3H15, SIGLEC7, LILRB4, STIP1, CD84, ACTR2, CLTC, ALCAM, FTL, CCR1, TDRD7, HEXB, IL12B, FAM32A, CXCL9, MARCO, LIMD2, RELA, STX12, CCL7, AGPS, ATOX1, FPR3, FOLR2, WDR11,
ADAMDEC1, VPS33A, SRC, IL17RA, SIGLEC9, CD163

Signature 1 from FANTOM (55):
- ACP2 (acid phosphatase 2, lysosomal)
- ACTR3 (actin related protein 3)
- ADAMDEC1 (ADAM like decysin 1)
- ADCK2 (aarF domain containing kinase 2)
- ADRA2B (adrenoceptor alpha 2B)
- AFG3L2 (AFG3 like matrix AAA peptidase subunit 2)
- ALCAM (activated leukocyte cell adhesion molecule)
- AP1M2 (adaptor related protein complex 1 subunit mu 2)
- C3AR1 (complement C3a receptor 1)
- CALR (calreticulin)
- CCL1 (C-C motif chemokine ligand 1)
- CCL24 (C-C motif chemokine ligand 24)
- CCL7 (C-C motif chemokine ligand 7)
- CCL8 (C-C motif chemokine ligand 8)
- CHIT1 (chitinase 1)
- CLPB (ClpB family mitochondrial disaggregase)
- COQ2 (coenzyme Q2, polyprenyltransferase)
- CYBB (cytochrome b-245 beta chain)
- CYC1 (cytochrome c1)
- CYP19A1 (cytochrome P450 family 19 subfamily A member 1)
- DAGLA (diacylglycerol lipase alpha)
- DLAT (dihydrolipoamide S-acetyltransferase)
- DNASE2B (deoxyribonuclease 2 beta)
- EMILIN1 (elastin microfibril interfacer 1)
- FCER1G (Fc epsilon receptor Ig)
- GP1BA (glycoprotein Ib platelet subunit alpha)
- GPD1 (glycerol-3-phosphate dehydrogenase 1)
- HDHD5 (haloacid dehalogenase like hydrolase domain containing 5)
- HSPB7 (heat shock protein family B (small) member 7)
- IFNAR1 (interferon alpha and beta receptor subunit 1)
- IL10 (interleukin 10)
- KCNJ5 (potassium inwardly rectifying channel subfamily J member 5)
- KIFC3 (kinesin family member C3)
- LILRB1 (leukocyte immunoglobulin like receptor B1)
- LILRB4 (leukocyte immunoglobulin like receptor B4)
- MARCO (macrophage receptor with collagenous structure)
- MRPL12 (mitochondrial ribosomal protein L12)
- MT2A (metallothionein 2A)
- MYBPH (myosin binding protein H)
- MYH11 (myosin heavy chain 11)
- MYO7A (myosin VIIA)
- P2RX7 (purinergic receptor P2X 7)
- PRDX1 (peroxiredoxin 1)
- RAB3IL1 (RAB3A interacting protein like 1)
- RNH1 (ribonuclease/angiogenin inhibitor 1)
- RRP1 (ribosomal RNA processing 1)
- S1PR2 (sphingosine-1-phosphate receptor 2)
- SDS (serine dehydratase)
- SLAMF8 (SLAM family member 8)
- SLC49A3 (solute carrier family 49 member 3)
- SRC (SRC proto-oncogene, non-receptor tyrosine kinase)
- TSPO (translocator protein)
- VIM (vimentin)
- VSIG4 (V-set and immunoglobulin domain containing 4)
- WSB2 (WD repeat and SOCS box containing 2)

Signature 2 from FANTOM (89):
ACP2, ADAMDEC1, ADCK2, ADCY3, ADRA2B, ALCAM, AP1M2, ATP6V1D, ATP6V1H, C1QA, C1QB, C3AR1, CCL1, CCL18, CCL19, CCL24, CCL7, CCL8, CD163, CD63, CHIT1, CLPB, CMKLR1, CSF1, CSF1R,
CYBB, CYC1, CYFIP1, CYP19A1, DAGLA, DNASE2B, EMILIN1, FANCE, FCER1G, FDX1, FKBP15, FPR3, FTL, GLRX2, GP1BA, GPD1, HAMP, HEXB, HSPB7, IGSF6, IL10, KCNJ1, KCNJ5, KIFC3, LAMP1,
LILRB1, LILRB4, LONP1, LONRF3, MARCO, MMP19, MRPL12, MS4A4A, MSR1, MT2A, MYBPH, MYO7A, MYOF, MYOZ1, NCAPH, NDUFAF1, P2RX7, PHLDB1, PKD2L1, PLEKHB2, PRDX1, RAB3IL1, RRP1, S1PR2, SDS,
SLAMF8, SLC31A1, SLC49A3, SLC66A1, SLC6A12, SPG21, SPR, SRC, TFEC, TMEM33, TMEM70, TREM2, TSPO, VSIG4

Signature 3 from FANTOM (82):
ABCD1, ACP2, ADAMDEC1, ADCK2, ADCY3, ADO, ADRA2B, ALCAM, ANXA2, ATP6V1A, ATP6V1H, C1QA, C1QB, C3AR1, CCL1, CCL18, CCL19, CCL22, CCL24, CCL7, CCL8, CD163, CD300C, CD63, CD80,
CHIT1, CLEC4E, CMKLR1, CSF1, CSF1R, CYBB, CYC1, CYP19A1, DAGLA, DNASE2B, EMILIN1, FANCE, FDX1, FPR2, FPR3, GLRX2, GPD1, HAMP, HEXB, HSPB7, HYAL2, IGSF6, KCNJ1, KCNJ5, KCNK13,
KIFC3, LILRB1, LILRB4, LONP1, MAPK13, MARCO, MMP19, MS4A4A, MSR1, MT2A, MYBPH, MYOF, MYOZ1, NCAPH, P2RX7, PHLDB1, S100A11, SDS, SIGLEC1, SLAMF8, SLC11A1, SLC1A2, SLC31A1, SLC49A3, SLC6A12,
SRC, TBC1D16, TIE1, TMEM33, TMEM70, TREM2, VSIG4
